GO0035970 peptidyl threonine dephosphorylation
Homo sapiens, miEAA, miRWalk GO mature

microRNAs (23):
hsa-miR-145-5p, hsa-miR-99a-5p, hsa-miR-484, hsa-miR-29a-3p, hsa-miR-324-5p, hsa-miR-10a-5p, hsa-miR-203a-3p, hsa-miR-106b-5p, hsa-miR-335-5p, hsa-let-7b-5p, hsa-miR-192-5p, hsa-miR-153-3p, hsa-miR-200c-3p, hsa-miR-23b-3p, hsa-miR-155-5p, hsa-miR-377-3p, hsa-miR-29c-3p, hsa-miR-217-5p, hsa-miR-26b-5p, hsa-miR-877-3p, hsa-miR-24-3p, hsa-miR-16-5p, hsa-miR-186-5p
